GO term: heme oxidation
Species: Candida albicans SC5314
Database: Gene Ontology annotations
Description: The chemical reactions and pathways resulting in the loss of electrons from one or more atoms in heme.
Identifier: GO:0006788
Synonyms: haem oxidation
Parent terms: is a heme metabolic process; part of porphyrin-containing compound catabolic process
Aspect: biological process
Evidence codes: IEA electronic annotation

Genes annotated directly (1):
- HMX1 (Hmx1p): acts upstream of or within, IEA
